Organism: Mus musculus
Source: Enrichr library MGI Mammalian Phenotype Level 4 2024
Set type: genes associated with a phenotype
Resource: http://www.informatics.jax.org/

Genes (18):
- Akap12 (A kinase anchor protein 12)
- Eaf2 (ELL associated factor 2)
- Extl3 (exostosin-like glycosyltransferase 3)
- Fgf10 (fibroblast growth factor 10)
- Fkbp4 (FK506 binding protein 4)
- Ing2 (inhibitor of growth family, member 2)
- Lhcgr (luteinizing hormone/choriogonadotropin receptor)
- Psap (prosaposin)
- Mxi1 (MAX interactor 1, dimerization protein)
- Nkx3-1 (NK3 homeobox 1)
- Nog (noggin)
- Pten (phosphatase and tensin homolog)
- Rarg (retinoic acid receptor, gamma)
- Rln1 (relaxin 1)
- Serpinf1 (serine (or cysteine) peptidase inhibitor, clade F, member 1)
- Sfrp1 (secreted frizzled-related protein 1)
- Thbs2 (thrombospondin 2)
- Trim9 (tripartite motif-containing 9)

Gene list: Abnormal Prostate Gland Morphology MP:0001158
